positive regulation of hypoxia-inducible factor-1alpha signaling pathway
Homo sapiens, Gene Ontology annotations

Any process that activates or increases the frequency, rate or extent of hypoxia-inducible factor-1alpha signaling pathway.

Identifier: GO:1902073
Synonyms: activation of HIF1alpha pathway; activation of hypoxia-inducible factor-1alpha signalling pathway; positive regulation of HIF1alpha pathway; positive regulation of hypoxia-inducible factor-1alpha signalling pathway; up regulation of HIF1alpha pathway; up regulation of hypoxia-inducible factor-1alpha signaling pathway
Parent terms: is a regulation of hypoxia-inducible factor-1alpha signaling pathway; is a positive regulation of intracellular signal transduction
Regulates: positively regulates hypoxia-inducible factor-1alpha signaling pathway
Aspect: biological process
Evidence codes: IDA direct assay; IEA electronic annotation

Genes annotated directly (1):
- RWDD3 (RWD domain containing 3): involved in, IDA PMID:23469069; IEA
